# social behavior

Organism: Bos taurus
Source: Gene Ontology annotations
Aspect: biological process
Evidence codes: IEA electronic annotation; ISS sequence or structural similarity

Behavior directed towards society, or taking place between members of the same species. Occurs predominantly, or only, in individuals that are part of a group.

Genes annotated directly (2):
- OXTR (oxytocin receptor): involved in, ISS; IEA
- SEPTIN5 (septin 5): involved in, ISS

Genes annotated directly: involved in, IEA (16):
CNTNAP2, ATXN1L, NRXN2, GRPR, EN1, DLG4, ATXN1, TREM2, CX3CR1, NLGN3, NPAS4, CIC, MAPK8IP2, SHANK1, KCNQ1, SHANK2

Identifier: GO:0035176
Synonyms: social behaviour
Parent terms: is a behavior; is a biological process involved in intraspecies interaction between organisms
